Module: M16.82 Gene transcription
Species: Homo sapiens
Database: BloodGen3 blood transcription modules
Module aggregate: A36
Method: co-expression across 16 blood transcriptome conditions

Genes (25):
ACSL6, BAG1, BRINP2, C18orf54, CAPN5, CCDC144A, CDC42BPA, DIAPH3, ENTPD5, FKBP1B, GLUL, KAT2B, LOC651723, HS.14706, HS.562161, METTL22, NEIL2, RFX3, SLC25A37, SOX6, TAB3, TEX9, TFDP2, UROS, ZNF213
